Organism: Candidozyma auris
Source: Gene Ontology annotations
Aspect: cellular component
Evidence codes: IEA electronic annotation

Genes annotated directly: part of, IEA (20):
B9J08_000145, B9J08_004700, CJI97_000332, CJI97_000694, CJI97_000857, CJI97_000965, CJI97_001477, CJI97_001717, CJI97_002011, CJI97_002038, CJI97_002114, CJI97_002183, CJI97_002720, CJI97_003120, CJI97_003148, CJI97_004195, CJI97_004437, CJI97_004751, CJI97_004841, CJI97_005169

GO term: nuclear pore
A protein complex providing a discrete opening in the nuclear envelope of a eukaryotic cell, where the inner and outer nuclear membranes are joined.
Identifier: GO:0005643
Synonyms: NPC; nuclear pore complex; nucleopore
Parent terms: is a nuclear protein-containing complex; part of nuclear envelope
